T helper cell, Lymph node
Mus musculus, CellMarker 2.0

Cell Ontology: CL:0000912
Papers: Immunophenotyping does not improve predictivity of the local lymph node assay in mice. Journal of applied toxicology : JAT 2014 (PMID 25186098)
Tissue: Lymph node
Condition: normal

Marker genes (1):
- Cd4 (CD4 antigen): experiment (PMID 25186098)
